Organism: Rattus norvegicus
Source: Gene Ontology annotations
Aspect: biological process
Evidence codes: ISO sequence orthology; ISS sequence or structural similarity

Genes annotated directly (3):
- Fut4 (fucosyltransferase 4): involved in, ISS; ISO
- Fut7 (fucosyltransferase 7): involved in, ISS; ISO
- Wnk1 (WNK lysine deficient protein kinase 1): involved in, ISO

GO term: lymphocyte migration into lymph node
The movement of a lymphocyte within the lymphatic system into a lymph node, and its subsequent positioning within defined functional compartments such as sites of cell activation by antigen.
Identifier: GO:0097022
Synonyms: lymphocyte homing
Parent terms: is a lymphocyte migration into lymphoid organs
